regulation of cell proliferation in bone marrow
Mus musculus, Gene Ontology annotations

A process that modulates the frequency, rate or extent of cell proliferation in the bone marrow.

Identifier: GO:0071863
Synonyms: regulation of bone marrow cell proliferation
Parent terms: is a regulation of cell population proliferation
Regulates: regulates cell proliferation in bone marrow
Child terms with annotated genes: positive regulation of cell proliferation in bone marrow (10); negative regulation of cell proliferation in bone marrow (1)
Aspect: biological process
Evidence codes: IMP mutant phenotype

Genes annotated directly (1):
- Setd4 (SET domain containing 4): involved in, IMP PMID:33506343

Further genes annotated to more specific terms (11):
- Fgfr2 (fibroblast growth factor receptor 2)
- Fgfr3 (fibroblast growth factor receptor 3)
- Flt3l (FMS-like tyrosine kinase 3 ligand)
- Hmga2 (high mobility group AT-hook 2)
- Il6 (interleukin 6)
- Lef1 (lymphoid enhancer binding factor 1)
- Lgals3 (lectin, galactose binding, soluble 3)
- Mef2c (myocyte enhancer factor 2C)
- Mir223 (microRNA 223)
- Pth (parathyroid hormone)
- Shc1 (src homology 2 domain-containing transforming protein C1)
